GO term: positive regulation of leukocyte tethering or rolling
Species: Rattus norvegicus
Database: Gene Ontology annotations
Description: Any process that activates or increases the frequency, rate or extent of leukocyte tethering or rolling.
Identifier: GO:1903238
Synonyms: up regulation of leukocyte tethering or rolling; up-regulation of leukocyte tethering or rolling; upregulation of leukocyte tethering or rolling
Parent terms: is a regulation of leukocyte tethering or rolling; is a positive regulation of leukocyte adhesion to vascular endothelial cell
Regulates: positively regulates leukocyte tethering or rolling
Aspect: biological process
Evidence codes: IDA direct assay; IMP mutant phenotype; ISO sequence orthology; ISS sequence or structural similarity

Genes annotated directly (10):
- Itga4 (integrin subunit alpha 4): involved in, IMP PMID:9394821
- Elane (elastase, neutrophil expressed): involved in, IMP PMID:20860667
- Gcnt1 (glucosaminyl (N-acetyl) transferase 1): involved in, ISO
- Pawr (pro-apoptotic WT1 regulator): involved in, IDA PMID:12133973
- Ptafr (platelet-activating factor receptor): involved in, IMP PMID:10528212
- Ccr2 (C-C motif chemokine receptor 2): acts upstream of or within, ISO
- Chst2 (carbohydrate sulfotransferase 2): involved in, ISO
- Gp1ba (glycoprotein Ib platelet subunit alpha): involved in, IMP PMID:12218538
- Chst4 (carbohydrate sulfotransferase 4): involved in, ISO
- Capn1 (calpain 1): involved in, IMP PMID:21415394

Genes annotated directly: involved in, ISS; ISO (5):
- Fut4 (fucosyltransferase 4)
- Fut7 (fucosyltransferase 7)
- Sele (selectin E)
- Selp (selectin P)
- St3gal4 (ST3 beta-galactoside alpha-2,3-sialyltransferase 4)
